Relations of Homo sapiens CPS1 in curated interaction databases, through Pathway Commons

CPS1 interacts with AAR2 (BioGRID) [PMID 28515276]; ACAA2 (BioGRID) [PMID 33961781]; ACSM5 (IntAct/BioGRID) [PMID 28514442, 33961781]; AGO2 (BioGRID) [PMID 24778252, 33961781]; AK4 (BioGRID) [PMID 33961781]; ALB (BioGRID) [PMID 27425868]; ANLN (BioGRID) [PMID 31586073]; AP1S2 (IntAct/BioGRID) [PMID 26496610]; ARAF (BIND/IntAct/BioGRID/HPRD) [PMID 12620389]; ARHGAP24 (BioGRID) [PMID 36168627]; ARHGEF26 (IntAct/BioGRID) [PMID 26186194, 28514442, 33961781]; ARMC6 (IntAct/BioGRID) [PMID 26496610]; ASB1 (BioGRID) [PMID 24337577]; ATP1A1 (BioGRID) [PMID 35681168]; AURKB (BioGRID) [PMID 31586073]; B3GNT2 (BioGRID) [PMID 33961781]; BAP1 (BioGRID) [PMID 34591877]; BPNT1 (IntAct/BioGRID) [PMID 28514442, 33961781]; CBL (BioGRID) [PMID 36470425]; CHMP4B (BioGRID) [PMID 31586073]; CHMP4C (BioGRID) [PMID 31586073]; CIT (BioGRID) [PMID 31586073]; CLEC11A (BioGRID) [PMID 33961781]; CPT1A (BioGRID) [PMID 22939629]; DEFB121 (IntAct/BioGRID) [PMID 28514442, 33961781].
CPS1 interacts with DHRS2 (BioGRID) [PMID 33961781]; DKKL1 (IntAct/BioGRID) [PMID 28514442, 33961781]; DMAP1 (BioGRID) [PMID 33961781]; DNAJC7 (IntAct/BioGRID) [PMID 26496610]; DOT1L (BioGRID) [PMID 35850772]; ECT2 (BioGRID) [PMID 31586073]; EFTUD2 (BioGRID) [PMID 28515276]; ELAVL1 (BioGRID) [PMID 19322201]; EMC1 (BioGRID) [PMID 27342126]; EMC2 (BioGRID) [PMID 27342126]; FAHD1 (BioGRID) [PMID 33961781]; FAM174A (BioGRID) [PMID 33961781]; FAM83F (BioGRID) [PMID 33961781]; FASTKD3 (IntAct) [PMID 20869947]; FBXO6 (BioGRID) [PMID 22268729]; FH (BioGRID) [PMID 22939629]; FOXF1 (IntAct/BioGRID) [PMID 25609649]; FOXG1 (IntAct/BioGRID) [PMID 25609649]; FOXRED1 (IntAct/BioGRID) [PMID 28514442, 33961781]; GATA4 (BioGRID) [PMID 35182466]; GCAT (BioGRID) [PMID 33961781]; H2AX (IntAct/BioGRID) [PMID 20000738]; HDAC2 (BioGRID) [PMID 30737378]; HDAC6 (BioGRID) [PMID 35676659]; HNRNPH1 (BioGRID) [PMID 26344197].
CPS1 interacts with HSD17B10 (BioGRID) [PMID 22496890]; HSPA1A (BioGRID) [PMID 22939629]; HSPA1B (BioGRID) [PMID 22939629]; HSPA4 (BioGRID) [PMID 26344197]; HSPA5 (IntAct/BioGRID) [PMID 26496610]; HSPA7 (BioGRID) [PMID 22939629]; HSPA8 (BioGRID) [PMID 26344197]; HSPA9 (BioGRID) [PMID 22939629]; HSPH1 (BioGRID) [PMID 26344197]; HTRA2 (IntAct/BioGRID) [PMID 31617661]; IMMP1L (IntAct/BioGRID) [PMID 31617661]; IMMP2L (IntAct/BioGRID) [PMID 31617661]; KIF14 (BioGRID) [PMID 31586073]; KIF20A (BioGRID) [PMID 31586073]; KIF23 (BioGRID) [PMID 31586073]; KIRREL2 (IntAct/BioGRID) [PMID 26186194, 28514442, 33961781]; KRT1 (BioGRID) [PMID 27425868]; LDHAL6B (BioGRID) [PMID 33961781]; LMO1 (BioGRID) [PMID 33961781]; LMO2 (IntAct/BioGRID) [PMID 28514442, 33961781]; LRPPRC (BioGRID) [PMID 22939629]; MAIP1 (BioGRID) [PMID 27499296]; MALSU1 (BioGRID) [PMID 33961781]; MAP1B (BioGRID) [PMID 35777956]; METTL14 (IntAct/BioGRID) [PMID 29507755].
CPS1 interacts with MRM2 (BioGRID) [PMID 33961781]; MRPL21 (BioGRID) [PMID 33961781]; MRPL23 (BioGRID) [PMID 33961781]; MRPS2 (BioGRID) [PMID 33961781]; MRPS24 (BioGRID) [PMID 33961781]; MRPS25 (BioGRID) [PMID 33961781]; MRPS26 (BioGRID) [PMID 22939629]; MTG2 (BioGRID) [PMID 33961781]; MYL10 (BioGRID) [PMID 33961781]; NAA38 (BioGRID) [PMID 33961781]; NDUFS7 (IntAct/BioGRID) [PMID 28514442, 33961781]; NIPSNAP3A (BioGRID) [PMID 33961781]; NIPSNAP3B (BioGRID) [PMID 33961781]; NUDCD2 (BioGRID) [PMID 32665550]; OTC (IntAct/BioGRID) [PMID 28514442]; OXCT2 (BioGRID) [PMID 33961781]; PCBP1 (BioGRID) [PMID 22939629]; PHB1 (BioGRID) [PMID 27025967]; PIH1D1 (BioGRID) [PMID 28515276]; PLEKHA4 (BioGRID) [PMID 31091453]; PRC1 (BioGRID) [PMID 31586073]; PRMT8 (BioGRID) [PMID 18320585]; PRPF8 (BioGRID) [PMID 28515276]; PTPN14 (IntAct) [PMID 28514442]; RAD21 (BioGRID) [PMID 22145905].
CPS1 interacts with RAF1 (BIND/IntAct/HPRD) [PMID 12620389]; RAMP3 (BioGRID) [PMID 33961781]; RARS2 (IntAct/BioGRID) [PMID 26186194, 28514442]; RICTOR (BioGRID) [PMID 17461779]; RIOK1 (BioGRID) [PMID 21081503]; RPUSD3 (BioGRID) [PMID 33961781]; SALL1 (BioGRID) [PMID 34795231]; SEC22B (BioGRID) [PMID 22939629]; SLC25A10 (BioGRID) [PMID 33961781]; SOCS1 (BioGRID) [PMID 29991678]; SPRTN (BioGRID) [PMID 33567341]; TANK (IntAct) [PMID 30561431]; TCF4 (IntAct/BioGRID) [PMID 25609649]; TES (BioGRID) [PMID 28378594]; THBS3 (BioGRID) [PMID 26186194]; TMEM70 (IntAct/BioGRID) [PMID 28514442, 33961781]; TOMM70 (BioGRID) [PMID 22939629]; TRIM28 (BioGRID) [PMID 29955894]; TRIM33 (BioGRID) [PMID 36261009]; TRIM43 (BioGRID) [PMID 33961781]; TRIM67 (BioGRID) [PMID 36215168]; TRMU (BioGRID) [PMID 33961781]; TUBA1C (IntAct/BioGRID) [PMID 26496610]; TUBG1 (IntAct/BioGRID) [PMID 26496610]; UBC (BioGRID) [PMID 27425868].
CPS1 interacts with UQCRFS1 (BioGRID) [PMID 33961781]; VIRMA (BioGRID) [PMID 29507755]; XRCC3 (IntAct/BioGRID) [PMID 26496610]; YARS2 (BioGRID) [PMID 33961781]; YBEY (IntAct/BioGRID) [PMID 28514442, 33961781]; YWHAQ (BioGRID) [PMID 20618440]; YWHAZ (IntAct) [PMID 15161933, 20618440]; ZRANB1 (BioGRID) [PMID 35944360].